Organism: Schizosaccharomyces pombe
Source: Gene Ontology annotations
Aspect: biological process
Evidence codes: ISO sequence orthology; ISS sequence or structural similarity

Genes annotated directly (2):
- SPOM_SPAC9E9.15 (protein CIA30): involved in, ISS
- SPOM_SPAC25A8.03C (uncharacterized protein): involved in, ISO

Further genes annotated to more specific terms (42):
- atp10 (F1-F0 ATPase assembly protein)
- atp11 (F1-ATPase chaperone Atp11)
- atp12 (F1-ATPase chaperone Atp12)
- atp23 (peptidase Atp23)
- bcs1 (iron-sulfur protein assembly ATPase)
- cbp3 (ubiquinol cytochrome-c reductase assembly protein Cbp3)
- cbp4 (protein Cbp4)
- cbp6
- cmc1 (cytochrome c oxidase assembly protein Cmc1)
- cmc2 (cytochrome c oxidase biogenesis protein cmc2)
- coa1 (cytochrome oxidase complex assembly protein coa1)
- coa2 (cytochrome C oxidase assembly factor Coa2)
- coa3 (Cytochrome c oxidase assembly factor Coa3)
- coa4
- coa5 (cytochrome c oxidase assembly protein Coa5)
- coa6 (cytochrome c oxidase subunit VIb related protein)
- cox1101 (rsm22-cox11 tandem protein cox1101)
- cox1102 (rsm22-cox11 tandem protein cox1102)
- cox14 (cytochrome c oxidase assembly protein Cox14)
- cox16 (cytochrome c oxidase assembly protein Cox16)
- cox17 (cytochrome C oxidase copper chaperone Cox17)
- cox18 (protein Cox18)
- cox19 (Cu chaperone)
- cox20
- emi5 (succinate dehydrogenase subunit Emi5)
- fmc1 (F1F0 ATP synthase assembly factor Fmc1)
- ina17
- ina22 (protein Ina22)
- min8 (protein Min8)
- mss51 (splicing suppressor Mss51)
- mzm1 (chaperone protein Mzm1)
- pet117 (Pet117 cytochrome c oxidase assemby protein)
- rcf1 (cytochrome c oxidase subunit Rcf1)
- rcf2 (cytochrome c oxidase subunit Rcf2)
- sco1 (copper chaperone Sco1)
- sdh6 (succinate dehydrogenase assembly factor 1)
- sdh7 (ACN9 family protein)
- sdh8 (protein Sdh8)
- shy1 (cytochrome c oxidase assembly protein Shy1)
- SPOM_SPAC1834.10C (uncharacterized protein)
- SPOM_SPBC3H7.08C (uncharacterized protein)
- SPOM_SPBP22H7.04 (uncharacterized protein)

GO term: mitochondrial respiratory chain complex assembly
The aggregation, arrangement and bonding together of a set of components to form a mitochondrial respiratory chain complex or between respiratory chain complexes to form high-order structures.
Identifier: GO:0033108
Parent terms: is a protein-containing complex assembly; part of mitochondrion organization
Child terms with annotated genes: mitochondrial proton-transporting ATP synthase complex assembly (9); mitochondrial respiratory chain complex IV assembly (24); mitochondrial respiratory chain complex III assembly (5); mitochondrial respiratory chain complex II assembly (4); mitochondrial respirasome assembly (2)
